Set: PMC10363146-41598 2023 38681 MOESM1 ESM.pdf-326-EPHA3 EPHA3
Species: Homo sapiens
Database: Enrichr library Rummagene kinases
Study: PMC10363146
Set type: gene sets mined from supplementary tables of open-access papers
Resource: https://rummagene.com/

Genes (26):
ABI3, ADORA2A, NOL9, AFAP1, FLNA, ZNF641, ARNT, NR4A3, RAI14, RNASE2, UTP6, MCEMP1, IL10RA, RNF112, TMEM26, NFKBID, WWTR1, EPHA2, IL10RB, HPS5, HLA-DRA, RNASE3, ASCC1, NRP1, PLSCR4,
POLD3
